Transcription factor: PDX1 (pancreatic and duodenal homeobox 1)
Species: Homo sapiens
Database: ChEA3 tissue library, lung
Content: genes co-expressed with the factor in samples of this tissue

Co-expressed genes (300):
CDX2, CERS6, UBE2QL1, MYB, DDX1, HCN3, MYCN, CHRNB2, SOWAHA, TMPRSS3, NEB, SRL, RIMBP2, CLRN3, POU2F3, KIF1A, HOXC10, NBAS, HES6, DPYSL3, SHISA7, PPM1E, TP73, CUX2, C2CD4C,
ACTG1P22, GNAT1, CDH24, TMEM179, FOXN4, HMX3, TMEM229A, ANP32E, CDH22, MNX1, CBX2, IGSF9, HNRNPA0, IL17RB, AC018641.7, SYT6, NXPH4, AVIL, NMNAT2, ACTL6B, SEMA6C, STMN1, BRSK2, ILF2, ISL1,
HOXD10, NKAIN1, TUBB2B, UTS2R, SMG7, PAK6, BARX1, HOXD13, KDM4A, WASF1, SKOR1, HOXD3, MAZ, PSIP1, GNG4, RAB39A, GSTM3P1, NMU, RIMS3, MCM2, RBM8A, HOXC4, KISS1R, PGCKA1, ENSA,
EFNA3, CELSR3, SV2A, ARHGAP33, POU2AF3, MARCKSL1, CELF3, TDRKH, CHRM4, MCM7, YBX1, PSMD4, PODXL2, MEX3A, SETDB1, ZNF687, RCC2, TLX1, RSPO4, ADGRL1, HMGN2, PROX1, KIF5A, LEFTY1, TFDP1,
OR7E99P, NUP210, RP11-271K11.1, SOHLH1, HOXA9, SF3B4, EN2, JTB, HOXA10, CACNA1B, PRR36, IL22RA1, SCML2, SEPTIN3, ZSWIM5, LRRC14B, OLFM4, ADGRB2, SOX9, HNRNPA3, VPS72, DENND4B, NOL4, NCAPD3, ATF5,
B4GALNT4, MTND2P13, PAQR4, SNX18P9, NKX2-2, GPRIN1, ASCL2, VENTXP5, GLB1L2, RP11-326L17.1, EFNA2, FEN1, SOX1, KLHL14, TDG, SNRNP200, PSMB4, TPD52, RP4-604G5.3, SBK1, ZNF664, NT5DC2, DUSP9, MAPK8IP2, PRRT4,
PEX5L, NASP, GDAP1L1, ANKRD13B, JPH3, RASSF6, MACROH2A2, BSN, LMNB1, CYP4F27P, SHISA8, FOXA1, SMC1A, CRACD, PIP5K1A, RP11-834C11.12, UBE2Q1, MRPL9, RECQL4, RP11-844P9.2, TSLIG3B, RPUSD4, KRTAP10-11, ARHGEF19, PCDHB3,
PIDD1, GLS2, TARS2, RPS7P6, TPR, ESPN, SMARCD1, CDRT15P10, SCRT1, GSC, KRTAP10-10, PTPRT, FAM90A16, VCX, ESPL1, DHX9, POLE, FBXO41, ENTPD2, ADAM22, GPR27, ILF3, OR7E145P, RP11-707M1.7, BLM,
RP11-119H12.4, OR8H3, ST8SIA2, KLHL23, TOMM22P5, TMEM198, BRSK1, CBX1, RP11-126D17.1, BUB1B, HDGF, MAP7D2, HOXD9, BMP7, COL2A1, SELENOV, UBE2WP1, RP11-218E15.1, AC009336.19, HMX2, TCEA1P1, RP5-1033K19.2, RP11-421N10.1, RP11-485B17.10, ZNF736P8Y,
AC083760.1, RP11-285A15.1, OR4A44P, DUSP26, RP4-800G7.3, RP11-511B23.4, OR5AN1, MTCO1P43, AC132479.4, CTC-451A6.5, CCNG2P1, GRP, MTATP6P14, RP11-58H15.3, PRR32, B3GALT5, SLC7A1, DPRXP7, CASP1P1, H1-8, CRHR2, RP11-684B20.1, HNRNPA3P13, TGIF2LY, USP9YP35,
UBTF, CIAO2AP1, RP1-92C4.1, RP11-528A4.3, BRK1P2, OR10Q2P, KRTAP19-11P, RPS28P1, HOXD11, NUF2, MTND2P7, RP11-346K17.3, RPL37P21, CRYGGP, DEFB121, TAAR4P, RP11-332E19.1, RPL30P9, RP13-577H12.3, NDUFB2P1, TBC1D3P4, RP11-321E2.7, SSX9P, KCNH4, HDAC2,
OR5AC2, KRTAP19-8, BRI3BP, ENHO, RP3-425C14.7, RP11-136I13.2, VSX2, OR5J2, OR5D3, CCNJP1, POLR3KP1, RP11-350D17.3, CEACAMP4, OR8S21P, RP11-119H12.1, CCDC177, LGALS4, RP5-1108M17.5, WNK2, RP3-508D13.1, FANCI, SFPQP1, RP11-958N24.2, RBMY1A3P, ST18
